Organism: Homo sapiens
Source: DSigDB
Evidence: approved drug, PubChem bioassay activity

Targets (4):
- ABCC8 (ATP binding cassette subfamily C member 8)
- CYP2C9 (cytochrome P450 family 2 subfamily C member 9): Potency 0.3162 uM
- KCNJ11 (potassium inwardly rectifying channel subfamily J member 11)
- PPARG (peroxisome proliferator activated receptor gamma)

Compound: glimepiride
